Organism: Homo sapiens
Source: DisGeNET, all sources
Class: Finding

Score 0.1 to 0.3 (146):
ACOX1, ACTG2, ALPL, AMT, ANK2, ASCL1, ATRX, BMPR1B, CNTN1, CPT2, DCX, DNM2, ERCC1, ERCC2, ERCC5, ERCC6, GPC4, FGFR3, FLI1, GBA1, GCSH, GPC3, GLB1, GLDC, GLI3,
MSH6, HSPG2, IDUA, ITGA6, ITGB4, ITPA, KRAS, LAMA3, LAMB3, LAMC2, LIPA, LMNA, LTC4S, EPCAM, MLH1, MSH2, MYH11, MYLK, MYO5B, NDUFA2, NRAS, ROR2, OCRL, PEX1, PEX6,
PEX10, PEX12, PEX13, PEX14, PIGA, PIK3CA, PLEC, PMS1, PMS2, PRPS1, PSAP, PEX19, PEX2, PEX5, RET, REV3L, ROBO1, RYR2, SCN4A, SCN5A, SNRPB, SUOX, TFAM, TGFBR2, TSPYL1,
TUFM, GDF5, PEX3, PEX11B, DPM2, HESX1, PHOX2B, CRLF1, AIMP1, TRIP11, PEX16, EIF2AK3, WASHC5, SCO2, HDAC6, DNM1L, PQBP1, CD96, EMG1, CRTAP, FARS2, DLL3, POLG2, DOLK, FAN1,
PLXND1, GPD1L, GRIP1, GPR161, CLCF1, LMOD1, NDUFAF3, VPS33B, MLH3, HTRA2, CCDC22, CDON, LIPT1, TMEM260, TMEM70, RMND1, PEX26, WDR11, NAXD, SCN3B, KLHL7, ALG1, MRPS22, AARS2, COG6,
EPG5, SLC25A19, SMOC1, NXN, FRAS1, COASY, LHX4, ANTXR2, ISCA2, NAXE, PROKR2, NADK2, MESP2, ARX, ASXL1, UBR1, BRAT1, PTF1A, TSEN54, FREM2, BOLA3

Disease: Death in infancy
UMLS: C1858430
